GO term: inner ear receptor cell development
Species: Macaca mulatta
Database: Gene Ontology annotations
Description: The process whose specific outcome is the progression of an inner ear receptor cell over time, from its formation to the mature structure. Cell development does not include the steps involved in committing a cell to a specific fate.
Identifier: GO:0060119
Synonyms: inner ear hair cell development
Parent terms: is a neuron development; part of inner ear receptor cell differentiation
Child terms with annotated genes: auditory receptor cell development (9); vestibular receptor cell development (2); inner ear receptor cell stereocilium organization (10)
Aspect: biological process
Evidence codes: IEA electronic annotation

Genes annotated directly: involved in, IEA (5):
- ATP8B1 (ATPase phospholipid transporting 8B1)
- GABRA5 (gamma-aminobutyric acid type A receptor subunit alpha5)
- GABRB2 (gamma-aminobutyric acid type A receptor subunit beta2)
- GABRB3 (gamma-aminobutyric acid type A receptor subunit beta3)
- GRXCR1 (glutaredoxin and cysteine rich domain containing 1)

Further genes annotated to more specific terms (12):
PLS1, TSKU, PAFAH1B1, WHRN, IFT88, USH1C, TPRN, SOD1, MYO3B, KCNQ1, SLC4A7, CLRN2
